Organism: Drosophila melanogaster
Source: Alliance of Genome Resources curated wild-type expression

Genes expressed here (3):
- Tbh (Tyramine beta hydroxylase): (adult stage, in situ reporter) PMID:31393878; (third instar larval stage, immunohistochemistry) PMID:21186359; 1 more
- Tdc2 (Tyrosine decarboxylase 2): (adult stage, in situ reporter) PMID:25619767; (adult stage, in situ reporter) PMID:20223202; 13 more
- VGlut (Vesicular glutamate transporter): (adult stage, in situ reporter) PMID:32097408

Further genes annotated to more specific terms (25):
- Octbeta3R (Octopamine beta3 receptor)
- futsch (futsch)
- GlcAT-P (Glucuronyltransferase P)
- sNPF-R (short neuropeptide F receptor)
- cas (castor)
- dmrt99B (doublesex-Mab related 99B)
- vg (vestigial)
- SNF4Agamma (SNF4/AMP-activated protein kinase gamma subunit)
- tup (tailup)
- sd (scalloped)
- zfh1 (Zn finger homeodomain 1)
- Octbeta2R (Octopamine beta2 receptor)
- Vmat (Vesicular monoamine transporter)
- GluRIA (Glutamate receptor IA)
- CCAP-R (Crustacean cardioactive peptide receptor)
- lov (jim lovell)
- fd59A (forkhead domain 59A)
- Octalpha2R (alpha2-adrenergic-like octopamine receptor)
- exex (extra-extra)
- Vsx1 (Visual system homeobox 1)
- Oamb (Octopamine receptor in mushroom bodies)
- CCHa1-R (CCHamide-1 receptor)
- elav (embryonic lethal abnormal vision)
- zld (zelda)
- Octbeta1R (Octopamine beta1 receptor)

Structure: octopaminergic neuron
Any neuron (FBbt:00005106) that is capable of some octopamine secretion, neurotransmission (GO:0061540).
Identifier: FBbt:00007364
Synonyms: OA; OA neuron
Parent terms: is a aminergic neuron
Child terms with annotated genes: type II motor neuron (22); mushroom body octopaminergic neuron (1); adult octopaminergic neuron (9); larval octopaminergic neuron (21)
